Set: LMO2
Species: Homo sapiens
Database: Harmonizome dataset ChEA Transcription Factor Targets
Description: LIM domain only 2 (rhombotin-like 1). LMO2 encodes a cysteine-rich, two LIM-domain protein that is required for yolk sac erythropoiesis. The LMO2 protein has a central and crucial role in hematopoietic development and is highly conserved. The LMO2 transcription start site is located approximately 25 kb downstream from the 11p13 T-cell translocation cluster (11p13 ttc), where a number T-cell acute lymphoblastic leukemia-specific translocations occur. Alternative splicing results in multiple transcript variants encoding different isoforms.[provided by RefSeq, Nov 2008] (NCBI Entrez Gene Database, 4005)
Link: http://www.ncbi.nlm.nih.gov/gene/4005
Set type: transcription factor
Association: target gene-transcription factor associations from low-throughput or high-throughput transcription factor functional studies
Measurement: association by data aggregation

Genes (1575):
ARTN, BDH2, DEDD, ZBTB7C, CCAR2, ARHGEF7, ARRB2, CYP8B1, ITSN2, PEX3, H1-2, CEL, SCOC, HDHD2, CRYBA4, ENGASE, RGS1, SEPTIN9, SGF29, DERL2, TNFRSF21, BMPR2, RDM1, ANKRD27, SH3BGR,
MTHFR, CDK2, CYB5R1, ARHGAP18, AP2A2, CFAP45, PANK3, KCNIP3, ABHD2, PDGFB, TTC1, ZNF616, METAP1D, GSR, BANP, C1QA, DCP2, CCR10, IMPDH2, SLC30A4, TGFB1, UBE3B, SIK1, SGCB, USP33,
MTARC1, SCAMP5, TBC1D8, ANKRD13D, KIFBP, WDHD1, CD274, N4BP1, ACKR1, MCFD2, PREPL, CDH24, GTPBP1, CENPN, PTP4A3, CDR2L, PRKAG2, ORAI2, DUSP4, MON1B, IL31, DOK2, TGFBR3, DNAJB2, FBXW7,
SAPCD1, PHYHD1, AIP, DNAJC28, UGT1A9, SNX6, CHAF1A, RRP8, NECTIN2, MED20, EGLN3, UGT1A5, LY6G5C, CLEC12A, PF4, UBA7, KLHL22, BNC1, PPP2R5C, SH3BP5, KIAA0513, SH3BGRL3, SCN11A, NKX2-5, NWD1,
PIP5K1A, VPS33B, CCL1, NFKBIL1, SPNS1, LSS, SEZ6L, LRRC8C, ADCY6, H2BC8, ADGRG5, SLC4A8, SMCR8, ZFP36L2, GCNT1, ACADM, RING1, SMAD5, ACAP3, DGLUCY, MRPL1, TRIM24, FNDC8, BPGM, PPP1R12B,
TNFRSF11B, AAR2, LSMEM1, SCD5, ALOX5AP, SEC24C, PRDX3, ABCC1, TSPAN10, FBXO33, DIAPH1, CSNK1G2, NREP, PDYN, SEC22C, CLEC1A, PILRB, XAB2, TREML4, BRCA1, FAM187B, PAX8, ZNF595, AFF4, DOCK8,
GSG1, EAF1, UBXN11, TIMM29, GABPB1, SRI, CWC25, IDI2, GPA33, ARVCF, SGSM1, TBC1D22B, THSD1, PTGER4, PINK1, MAPK4, SENP6, TMEM233, SERGEF, MCRS1, CABP1, RABL2A, RDH13, PHLDB3, SLC18A2,
CD164, POLR2I, ARPP21, SOST, PKD2L2, PROCR, DIAPH3, LRRC4B, SASH3, IFFO1, CHRDL2, PRTG, PPP1R12A, PADI3, C1orf210, F2RL3, ZFAND2B, IL2, SV2C, LRRFIP2, STK10, ZAP70, ATP6V1E1, GEMIN8, DUS3L,
TBC1D22A, PRSS38, BTNL9, UCP2, DOCK6, CLDN11, ITM2A, TACO1, CD48, NENF, LY6G6F, CUEDC1, ACTB, RSBN1L, FMNL1, IL33R, IL40, BFSP1, TMEM221, CAMKK1, SST, APOL6, P2RX1, LTC4S, SLC15A2,
RCC2, AARS2, H2BC11, PJVK, CDK6, NOS3, TMEM14A, ITGAD, DYNLT4, LYL1, SUN1, USP10, FGF7, OR5AU1, ZBTB9, CACNA1S, GPX7, PTAFR, MMD, NEURL3, FCGR2A, SLC26A11, STK38, CMAS, METTL17,
SPTSSA, SCAMP2, AKAP5, BBS1, CTSD, METTL3, USP40, SPO11, ZNF740, ZBTB7B, ZNF710, LRP8, TXNRD2, GNG4, DAGLB, PALM2AKAP2, LMNB2, CNOT9, MYO18B, SPNS2, NUPR1, OTUB2, TFAP4, ETNK1, CLIC1,
OCRL, IFNGR2, EHBP1, PTS, DRC7, CAMKMT, SS18L2, SLC24A1, RBM38, ZFAT, TMEM217, C12orf56, PIM1, TRIM66, SEPTIN8, GAS7, LRIF1, GUCY2C, OS9, GTF2A2, C16orf54, JAKMIP1, FABP12, SNN, P2RY14,
BTG2, IRGC, WNK4, SOX4, SMG9, SNORD43, H2AZ1, ZNRF4, CREG2, SERPINB12, SLC26A8, NEMP1, GIMAP1, GRAMD4, PANX1, VSX1, FFAR3, TMCO1, CD28, CABCOCO1, TOGARAM1, DENND2C, GBP2, SEC16B, SRM,
TIE1, ITGB3, COMMD9, P2RX7, MUL1, CRYGD, GAREM2, ITGA5, ANXA9, DEGS1, TMEM87A, SDCCAG8, ETV3, C9orf85, PKNOX1, HARS2, SNHG10, SCMH1, DEPDC1B, METTL21A, C1orf52, CHCHD5, RNF114, CERS2, DNAJC16,
CARS2, NALF1, ASIC4, DDX41, ARL1, MED29, IP6K3, TTLL8, CCRL2, BNIP5, MAP2K3, ANKRD13A, F7, ANGPT1, FOXA1, PIGV, LTV1, ATP6AP2, CYTIP, VAMP8, SNRNP200, NAGLU, TBC1D31, EXOC7, E2F8,
DCPS, SLC35D4, COPS4, HSPBAP1, ADPRHL1, SRGAP3, PTGER3, FAM234B, PHLDA1, NCOA4, EPB41L2, MED10, TRA2A, TUBA1B, PRAM1, CCDC32, CASKIN1, HOXC12, SLC44A3, CSF2RBP1, RAB38, FAM161B, TEKT3, SHROOM3, IGFBP4,
PRKD2, ELK1, HDGF, OLA1, TSPYL3, MAP4K4, TRAF2, DNAJB9, BKGD, TMSB4X, VASH1, NLRP10, EDEM1, ITM2C, RASSF6, CCL17, FNDC5, CELA1, DOHH, GSTM3, GPRC5D, PGLS, GIMAP6, TMEM150B, DPY30,
ELK4, TET2, TAF5L, ATP10A, PDGFRB, TXNDC2, BCL2L1, ASIP, COLQ, TPM1, UBXN2A, IL4, C1orf162, PTK7, TUBA4A, MIR215, MIEF1, RTKN, PDCD4, CFLAR, ATOSB, SCUBE1, SYNC, SLC22A8, SCRIB,
PNRC1, GFI1B, BAK1, IGSF8, RIC1, ATP13A1, PDCL3, MXD1, ITLN1, GGT1, MCU, VAT1, NT5DC3, GPR174, CLEC9A, SLC27A3, ANKRD9, RHCG, FAM89A, STAT4, APOBEC1, POPDC2, TM9SF4, ELL3, COPZ1,
POLR2E, ANKZF1, OR52D1, OPA1, SMC2, TNFRSF17, TMEM267, SAP130, PRDX1, GMNN, CCN6, NSMCE1, PSMD7, MOB3A, CXCR2, KDM3B, KLHL35, NRGN, MCM6, TMEM205, PRX, IFT74, FXR2, FLJ22184, MSRB3,
PDE10A, CUL4A, UST, STRC, PPM1G, MRPS31, POLR2A, CAGE1, MYH3, DLGAP1, PADI1, NARS1, NAAA, SCAMP4, FPR1, GOT1L1, CX3CR1, PRKRIP1, SPPL3, SLC15A3, FOXN4, AP1AR, GBX1, HHEX, MPHOSPH9,
CDK15, RINT1, RAB3IP, EEIG2, MS4A2, SLC35C1, APOE, ERBB2, RAMP1, SNRNP25, F2RL2, GNA11, DNTTIP1, IL10, MAPK14, CEP20, SUGP2, ZBTB12, VWA5B1, TPD52L1, NCAM1, CCNF, SPTBN4, HNF4A, FAM91A1,
OR51B6, SHANK3, AGPS, MITF, PXYLP1, ZFP1, MIR491, HLA-A, KCNC1, OR5M11, CCR7, KIAA0232, FBP1, PCNP, LGTN, ZBTB41, COMTD1, PIGP, S1PR1, ABHD15, WBP2, ZFPM1, CREBBP, SLC41A3, ZBTB3,
CXorf65, NDC80, NRARP, PLA2G4F, RMI2, SLC7A13, MCMBP, PPP2R3A, BCO2, ADGRE4P, GFOD1, SIK3, GRAP2, EPHA1, RNF166, TCEAL9, ATXN10, NHERF1, ADRB2, ZRSR2P1, PHF20L1, TAOK3, SDSL, TPM4, MAP3K2,
AFAP1, SLC32A1, HEMGN, RBP7, TREM1, EEF1AKMT2, PHF21A, CLEC4G, ITPR2, SSTR2, CHMP4B, KIR3DL1, DNAJC12, SFXN3, RAD51C, PI16, MAP3K5, GRIP2, CYREN, PHLDA3, RABIF, HSDL2, CMTM7, HPS5, EGR1,
GPR26, CASTOR1, TELO2, CDH5, SMTNL1, FBXL22, GLP1R, LAPTM4A, RAB4A, TMCC3, TPST2, ADGRG1, CREG1, GAL3ST2, GRP, SAMTOR, SVEP1, GIP, H4C11, PGAP4, RAB37, ATG2A, RTL8C, ART4, SH2B1,
CPT2, GEM, DNAJC11, FKBP3, ATP6V1G3, PLSCR1, CDC42EP2, UNC50, ATP2A3, TMEM135, STEAP3, FLOT1, CNST, ICAM2, PLSCR2, MAP3K14, NCKAP1L, MALAT1, MAIP1, TIPRL, SLC26A5, PLEK, DTX2, CERT1, PTPN7,
NEU1, PFN3, HARS1, RPP40, TRAPPC9, SPTA1, HEPACAM2, HOMER3, CAPRIN1, TNRC6A, PKIG, CTSE, MPO, PLEKHA4, SRP68, GADD45A, GM2A, FBXO9, SH2D3C, SRD5A3, SSH1, FHL3, JAG2, SPCS3, ADD2,
AUNIP, VOPP1, SMTNL2, BCL2L13, CNR2, ZNF565, WHR1, VPS52, RUFY4, ALPK3, KCTD2, CCDC12, ANGPTL4, NODAL, CNRIP1, RMC1, ERMN, KCNJ8, TBC1D9B, DCLRE1A, LZTS3, ANKH, ITGAV, PIK3IP1, SPIDR,
CCDC182, MSANTD1, ADAM23, H2BC13, CFAP410, MKI67, PGAM1, LAT, MIR182, MAST2, NME7, IFNB1, MIR142, ST7, CHRNA4, CCP110, ALS2, MLLT1, CXXC5, ENTREP3, PPP1R9B, MTCP1, SOX5, CERS4, MAMDC2,
PLEKHM3, NTNG1, RFC2, BRSK1, CXCR1, SUDS3, H2BP2, NACA, DNAJB8, NAXD, SPIN1, MGAT4B, AGPAT3, CLDN10, PHETA2, ZCCHC4, CLCF1, PDLIM2, HELQ, ACBD3, EDEM3, TWSG1, H1-5, STKLD1, MC1R,
ANKRD36, TBC1D1, ADAM18, CYP11A1, NFE2, ABCG5, DYNLT2, DDX19A, TRAPPC2L, ZCCHC2, UBTD2, PRKAR1A, ZNF655, LST1, ADAMTSL2, LYRM9, CELF2, SNRPE, GRHL2, IMPA2, NMNAT3, ATF2, DLK1, HGFAC, OASL,
CEP19, IL9R, DDA1, SNAP47, DCSTAMP, VCL, HSPBP1, GRM6, ZNF592, OCLN, CDH23, CARS1, ENHO, CD19, AK8, CNTROB, CD300LF, TINAGL1, DEF6, ZCCHC24, CLINT1, NUDT7, NYX, LILRB3, KNTC1,
DHRS3, OGT, ZFYVE16, ARID1A, CCS, CD244, ARHGAP28, PHF12, NAPB, SANBR, AQP8, PIBF1, TFR2, CAMK1G, SACK1F, PRR5, CTCF, MTA3, GPAT3, KCNJ1, ARHGAP23, CDC6, NFKBIE, UROS, ACO2,
MED24, MAP3K11, FAM107B, CISD2, ADGRG7, ARL4A, KCNG1, HNRNPH3, USP39, LPIN1, TMOD2, B3GNT7, OPTC, TMPRSS7, TRMT44, PLA2G4E, DEF8, ZFP3, REC114, RNASE6, MCL1, IMPACT, SLC43A3, NR1H4, HEXIM2,
GTF2IRD2, RAB3GAP1, DUSP6, ARL9, PRKCI, RASGRP2, RPS6KL1, SMURF1, RBM43, GLYAT, LRRC32, UPF3A, MYBPC2, GOSR1, MLKL, FCER2, CGN, NOMO1, DRC8, SRL, DAP, ATP2B4, MAP4K2, C1QTNF1, ANKRD61,
TRIM26, BIN3, BEND4, TUBB1, LY9, PICALM, DMWD, GSTP1, XKR7, ABI3, ARL11, PCTP, KAZALD1, FFAR2, OARD1, MYO1C, NEURL1B, CLEC4D, HESX1, SLC35G6, PDZK1IP1, KLRK1, KCTD19, SEC14L1, CDC50B,
KCTD1, ACOT4, HLX, SRP54, IL17RD, FRRS1, SLC25A51, KDM5B, KRTCAP2, CENPO, VRK3, HCFC2, ALAD, IGF1R, ATP6V0A2, PON2, GNAQ, GALC, CCDC9, MATN1, OR6K2, MSH2, EEF1B2, CREB3, EFCC1,
GP9, SLC22A3, SREBF2, GADD45G, KPNA1, CMTM6, DNAH2, PROKR1, FSAF1, LIPT1, KAT8, RAP1GAP2, PSTPIP1, SRRM1, GTF3C6, AGTR1, TUBB6, TAGLN2, RLBP1, GAS2L3, SAR1B, PLCB4, MIR7-2, RAVER1, MTMR14,
GRB2, COG6, ODF4, ADD1, SELENBP1, RFWD3, B9D2, COX19, WDR7, GCHFR, AK1, CSF2RB, CRADD, SEPHS2, PAK6, USP21, F2R, PPP2R5A, RALGAPA1, OR52H1, LRRC72, NT5C2, SMIM5, AGAP2, GTF2E2,
ENTHD1, PPRC1, PAK4, FFAR1, C19orf44, IGSF5, CLEC4E, GTPBP2, STK25, PALLD, CAP2, BYSL, STIP1, NMNAT2, OLIG3, GRIK1, KMT5B, PIAS2, LAPTM4B, CALML5, TREML1, NICN1, NSFL1C, COMMD7, CERS6,
SNORA17A, PITRM1, SIDT2, ALG3, KEAP1, ALDH3B1, PAQR7, HAGH, CCL7, CEP70, TATDN2, KCTD10, LRCH3, CHMP4C, CCDC90B, SENP7, TMEM88, B3GNT2, SIGLEC10, UQCC2, TNIP3, TNNI1, GNAT2, MTF2, PPP1R16B,
F5, FADS1, CPT1A, PNPLA5, CAMKK2, DEXI, HMGB4, RIPOR1, IL20RA, STX1A, SLC36A3, EGFL7, RAD9A, FBXL2, EFCAB14, SAMD14, KIF21B, ZC3H4, RAP2B, GALNTL6, BCCIP, SPSB1, TTC39A, DCT, GON4L,
GMEB1, PRSS55, CSF1R, TREML2, PRSS16, FANK1, DCTPP1, GGCT, LEMD2, SPTBN2, CPNE5, RGL1, COA5, ACR, UGT1A6, MYOZ1, RHOH, PEX19, LRRC39, SYNPO, LPAR5, WDR46, ELF3, CRYBB1, TWF2,
H2BC6, DUSP5, IRAG2, IL10RA, TMEM179B, TMEM81, TMEM184A, AUH, DNTT, PALM, RBL2, PLD4, FBLN1, ACOD1, PIK3C2B, EIF5A2, CD34, TCAM1P, NR1I3, GP1BA, HACE1, PARP16, RAB7B, RBPMS2, KIF17,
UBOX5, SUSD6, ACTR2, MSH6, SGIP1, DCAF8, SLPI, LPP, EXTL2, CCL3, ADM, APOBEC2, IRAG1, PRDM11, SLC29A4, SLC11A1, IRF2BP2, CILK1, RNPEPL1, GMFG, GLO1, CLEC5A, LOC101928991, TNK1, COG3,
CEP68, STOML1, C1orf21, INTS6L, OR2Z1, C19orf47, OTULIN, SOCS5, EIF5B, TAB1, CPM, KCNIP1, ESYT2, PSMD4, IFNAR2, RELT, PSMC5, HS1BP3, SCAF1, TGM5, CCDC81, GCNT2, TRMT10A, FUCA1, ABLIM3,
SWI5, C1orf116, DUSP2, MAP3K6, H2BC12, EPHB2, RPS6KA2, CCDC83, SLAIN2, POLH, BSDC1, SERPIND1, MCF2L, TEX9, HRH2, PPP6R1, SUCNR1, PIGN, DIO2, SHLD1, SLC35B4, ARMC7, MZB1, IFI16, PML,
TRAF4, GASK1A, ARRB1, BMP2K, FADS2, F11R, KISS1R, POMGNT2, MGST2, TFEB, TBC1D24, FANCC, PGA5, HTR2A, MPST, AIRN, CACNG1, BTN3A3, GATA5, RAB25, HFE, C8orf48, RPL14, SLC52A3, FILIP1,
CD84, IL12A, C8orf58, PKDCC, CEBPE, ARHGDIB, STAT3, FKBP1A, ASIC1, ZDHHC4, POLK, SLC26A9, SNRNP35, RHAG, OIT3, HM13, ACHE, BCDIN3D, MCCC2, VAV1, FAM204A, ZYX, RHOG, MBNL1, ARID3B,
TMEM14C, ELP2, SIPA1L1, ALDH1L1, ELMO1, OSCAR, PDE4D, RNF180, LPCAT2, EFNB2, SERPINE2, ENDOD1, ZBTB8B, NSL1, JAK1, SPRN, GNPTAB, PAFAH2, NRSN2, RAB6A, GIGYF2, IL10RB, IL1R1, DCAF6, ZNF341,
ALDH16A1, AP5Z1, C5orf47, ATAD5, VIT, F10, HECTD3, NMI, RALGDS, STX1B, GPX2, PPIF, SFXN1, CXCR3, MCCC1, SLC23A2, CGRRF1, TXNIP, SLC16A14, VDAC2, OXTR, TBX21, CNN2, AP3B1, DHCR24,
PPP2CB, TPD52, NINJ1, OBSCN, ABRAXAS2, WDR4, GRINA, MNAT1, OCM, TRAM1, RIPOR2, OR4E2, GRM4, SPESP1, MTNAP1, PLA2G2E, MCM3, GATA2, SIGLEC5, NIPAL3, G0S2, HSD17B12, HLA-DQA1, CLDN7, LSM4,
TMEM119, PPP6R2, P4HA2, SNORA16A, HORMAD2, SYDE2, TLE3, ITGB7, TARS3, TUBA8, RNF216, GPLD1, RBP2, ETHE1, CPB1, TMEM120B, IER2, ABCB9, ARAP1, GALK2, CD180, MYLK4, TAFA3, LEFTY2, TUBB2B,
CLIC4, GFAP, CMIP, PRDM15, BMP8A, FEN1, TFF1, SETD4, PPP1R18, EMILIN1, TAP2, IL17RA, PDCD1LG2, SH2B3, CPEB2, CDKN2D, CAMK2G, ATP13A2, PIGL, DPP9, MIR21, CCL5, RAB19, COTL1, TLL2,
LAPTM5, CCR1, HMGA1, LCN9, GNL2, ADGRG3, TRAPPC1, PPCDC, ASB17, ST8SIA1, GPR183, RGS2, KCNMB1, IZUMO4, TOX2, C6orf141, ABCC4, EHD2, ITGAL, KMO, POLR2J, PSMD13, TMEM63A, MED4, MCPH1,
BSG, CLCN3, RICTOR, PGP, GCNT4, KAT5, TMEM190, UPP1, VPREB1, CD300E, SERPINB10, TCF12, ICA1, ZC3H7A, SLC24A3, DRC3, PIP4K2B, PDIK1L, UOX, MTG1, BTNL2, CNOT8, C3AR1, VPS50, SCN1B,
STUM, CD300A, NFKBIZ, MDGA1, SRSF6, MOSPD3, DCLRE1B, KIT, TXNDC11, NFIL3, GBX2, PTTG1IP, GRB10, CDHR4, AGPAT5, TDRP, RSBN1, ORMDL3, PDCD1, DAD1, FNBP1L, MIR211, DCAKD, RPP25, FUT7,
DLL4, SLC1A7, ARHGEF10L, BEGAIN, ST3GAL2, ATP7A, CSNK2B, RASAL1, VARS1, DNAAF1, PECR, CLEC6A, ACTR3, MGAT1, REN, ARHGAP15, SEMA4F, NLRP6, TNFSF14, KLF7, MOB1B, PLEKHO2, KCNE1, WNK1, EZH1,
TRMT2A, NTAQ1, SRP72, CENPU, CCR3, INO80C, FNBP1, RABGGTA, ZNF609, MAPRE2, WDTC1, CALM2, CXCL1, GPR82, RNF130, EIF3L, KATNBL1, PRKACB, BRINP1, E2F2, DNAJA3, TREM2, PGM1, TSG101, TMEM236,
YEATS2, TTYH3, BOK, CHL1, HDDC2, TSPAN32, CALR, DYRK3, NOTCH4, SLC4A1AP, TUBG2, PAN3, C16orf86, RALB, HAVCR2, GPATCH8, SH2D1B, TMEM107, NUDT5, PRR18, CHD9, RSPH3, RNF125, SHE, ADO,
IQGAP2, RHBDD2, NSRP1, SERPINB8, STARD10, CIDEA, TESPA1, FOXS1, TP53, CHEK2, DYNLRB1, C1RL, PRNP, GORAB, VPS37C, ADAMTS5, ENPP5, TGM4, CDC42EP1, FAM117A, TBC1D30, RNF224, TACR3, UGGT1, ZNF22,
ATF6, CCND3, TENT5A, BAHCC1, EWSR1, RABEP2, TMEM9, PANK1, INPP5D, GSX2, TATDN3, SLC17A2, ITGB2, XPO6, SP100, ACER1, TBC1D19, SERPINB2, OXA1L, ZMYND8, HBQ1, TLCD4, CDCP2, MTMR12, ASPRV1
